Organism: Mus musculus
Source: Alliance of Genome Resources curated wild-type expression (part 6 of 10)
Aspect: anatomical structure

Genes expressed here, continued:
- Lpcat1: (TS28, RNA in situ) PMID:15226823
- Lpl: (TS22, RNA in situ) PMID:14681479
- Lpp (LIM domain containing preferred translocation partner in lipoma): (TS28, knock-in reporter) PMID:24194600
- Lrfn2: (TS28, RNA in situ) PMID:16602821; (TS25, RNA in situ) PMID:16828986; 1 more
- Lrfn5: (TS28, RNA in situ) PMID:16602821; (TS23, RNA in situ) PMID:16602821; 1 more
- Lrig1: (TS28, RNA in situ) PMID:26651291; (TS22, RNA in situ) PMID:14681479
- Lrig2: (TS24, immunohistochemistry) PMID:26651291; (TS28, RNA in situ) PMID:15226823; 3 more
- Lrig3: (TS24, immunohistochemistry) PMID:26651291; (TS23, RNA in situ) PMID:16602821; 3 more
- Lrp1: (TS23, RNA in situ) PMID:7514554; (TS28, knock-in reporter) PMID:24194600
- Lrp10: (TS23, RNA in situ) PMID:16602821; (TS28, RNA in situ) PMID:16602821
- Lrp12: (TS23, RNA in situ) PMID:16602821; (TS28, RNA in situ) PMID:16602821
- Lrp5: (TS23, RNA in situ) PMID:21267068; (TS22, RNA in situ) PMID:14681479; 1 more
- Lrp6: (TS23, RNA in situ) PMID:21267068; (TS22, RNA in situ) PMID:14681479
- Lrp8: (TS28, RNA in situ) PMID:17045962
- Lrpap1: (TS23, RNA in situ) PMID:16602821; (TS28, RNA in situ) PMID:16602821
- Lrrc14 (leucine rich repeat containing 14): (TS28, RNA in situ) PMID:19720120
- Lrrc3: (TS22, RNA in situ) PMID:14681479
- Lrrc4: (TS23, RNA in situ) PMID:16602821; (TS28, RNA in situ) PMID:16602821
- Lrrc47 (leucine rich repeat containing 47): (TS23, RNA in situ) PMID:16602821; (TS28, RNA in situ) PMID:16602821
- Lrrc49: (TS28, knock-in reporter) PMID:24194600
- Lrrc59: (TS28, RNA in situ) PMID:15226823
- Lrrfip1: (TS28, knock-in reporter) PMID:24194600
- Lrrk1: (TS27, RNA in situ) PMID:20403420
- Lrrk2: (TS28, RT-PCR) PMID:23675505; (TS27, RNA in situ) PMID:20403420; 3 more
- Lrrn1: (TS28, RNA in situ) PMID:15890332
- Lrrn3 (leucine rich repeat protein 3, neuronal): (TS23, RNA in situ) PMID:16602821; (TS28, RNA in situ) PMID:16602821
- Lrrtm1: (TS28, RNA in situ) PMID:16602821; (TS23, RNA in situ) PMID:16602821
- Lrrtm3: (TS28, RT-PCR) PMID:26776509; (TS28, RT-PCR) PMID:17098871; 1 more
- Lrrtm4: (TS28, western) PMID:26776509; (TS28, RT-PCR) PMID:26776509
- Lsamp: (TS22, RNA in situ) PMID:14681479; (TS28, RT-PCR) PMID:24633737
- Lsm3: (TS27, RNA in situ) PMID:16033648
- Lsm4: (TS27, RNA in situ) PMID:16033648
- Lsm7: (TS27, RNA in situ) PMID:16033648
- Lss: (TS22, RNA in situ) PMID:14681479
- Lta4h: (TS22, RNA in situ) PMID:14681479
- Ltbr: (TS28, RT-PCR)
- Luc7l3: (TS28, RNA in situ) PMID:16602821; (TS23, RNA in situ) PMID:16602821
- Ly6h: (TS28, RNA in situ) PMID:16602821; (TS23, RNA in situ) PMID:16602821
- Ly6k: (TS23, RNA in situ) PMID:16602821; (TS28, RNA in situ) PMID:16602821
- Lyn: (TS28, RT-PCR)
- Lynx1: (TS23, RNA in situ) PMID:16602821; (TS28, RNA in situ) PMID:16602821; 1 more
- Lypd6: (TS28, RNA in situ) PMID:16602821; (TS23, RNA in situ) PMID:16602821
- Lypla1: (TS28, knock-in reporter) PMID:24194600
- Lypla2: (TS22, RNA in situ) PMID:14681479
- Lztfl1: (TS28, RNA in situ) PMID:15226823
- Lztr1: (TS22, RNA in situ) PMID:14681479; (TS28, RNA in situ) PMID:34222248
- Lzts3: (TS28, RNA in situ) PMID:16602821; (TS23, RNA in situ) PMID:16602821
- Mab21l1: (TS28, RNA in situ) PMID:15226823
- Macf1: (TS28, RNA in situ) PMID:16602821; (TS23, RNA in situ) PMID:16602821
- Macir: (TS28, knock-in reporter) PMID:24194600
- Macrod2: (TS28, immunohistochemistry) PMID:30227424; (TS28, western) PMID:30227424
- Macroh2a1: (TS22, RNA in situ) PMID:14681479; (TS28, RNA in situ) PMID:16602821; 1 more
- Mad1l1 (MAD1 mitotic arrest deficient 1-like 1): (TS24, western) PMID:36357673; (TS28, western) PMID:36357673
- Mafg: (TS22, RNA in situ) PMID:14681479
- Mag: (TS28, RT-PCR); (TS28, knock-in reporter) PMID:24194600
- Mageh1 (MAGE family member H1): (TS22, RNA in situ) PMID:14681479
- Mak16: (TS27, RNA in situ) PMID:16033648
- Malat1: (TS23, RNA in situ) PMID:16602821; (TS28, RNA in situ) PMID:16602821
- Man1a2: (TS23, RNA in situ) PMID:16602821; (TS22, RNA in situ) PMID:14681479; 1 more
- Man2b1: (TS22, RNA in situ) PMID:14681479
- Manf (mesencephalic astrocyte-derived neurotrophic factor): (TS27, immunohistochemistry) PMID:18718866; (TS28, RT-PCR) PMID:18718866; 3 more
- Mansc1: (TS22, RNA in situ) PMID:14681479
- Maoa: (TS23, RNA in situ) PMID:16602821; (TS28, RNA in situ) PMID:16602821
- Maob: (TS23, RNA in situ) PMID:16602821; (TS28, RNA in situ) PMID:16602821
- Map1b: (TS23, RNA in situ) PMID:16602821; (TS28, RNA in situ) PMID:16602821
- Map1lc3a: (TS28, western) PMID:26115514
- Map1lc3b: (TS28, western) PMID:26115514; (TS28, western) PMID:31142229
- Map2: (TS26, RT-PCR) PMID:39703696; (TS23, RNA in situ) PMID:16602821; 9 more
- Map2k1: (TS22, RNA in situ) PMID:14681479
- Map2k2: (TS22, RNA in situ) PMID:14681479
- Map2k3: (TS22, RNA in situ) PMID:14681479
- Map2k4: (TS28, RNA in situ) PMID:10095085; (TS25, RNA in situ) PMID:10095085; 2 more
- Map2k6: (TS22, RNA in situ) PMID:14681479; (TS28, RT-PCR)
- Map3k1: (TS28, RT-PCR)
- Map3k12: (TS22, RNA in situ) PMID:14681479; (TS28, knock-in reporter) PMID:24194600
- Map3k14: (TS22, RNA in situ) PMID:14681479
- Map3k2: (TS22, RNA in situ) PMID:14681479; (TS28, RNA in situ) PMID:16602821; 1 more
- Map3k5: (TS28, RNA in situ) PMID:16602821; (TS23, RNA in situ) PMID:16602821; 1 more
- Map3k7: (TS28, knock-in reporter) PMID:24194600
- Map4k2: (TS28, RT-PCR)
- Map4k3: (TS22, RNA in situ) PMID:14681479
- Mapk1: (TS22, RNA in situ) PMID:14681479; (TS28, RT-PCR)
- Mapk10: (TS28, RNA in situ) PMID:16602821; (TS28, RNA in situ) PMID:8717339; 2 more
- Mapk11: (TS28, knock-in reporter) PMID:24194600
- Mapk3: (TS22, RNA in situ) PMID:14681479; (TS28, RT-PCR)
- Mapk6: (TS22, RNA in situ) PMID:14681479
- Mapk8: (TS23, RNA in situ) PMID:21267068
- Mapk8ip2: (TS22, RNA in situ) PMID:14681479
- Mapk8ip3: (TS28, immunohistochemistry) PMID:11274738; (TS23, immunohistochemistry) PMID:11274738; 2 more
- Mapkap1: (TS28, knock-in reporter) PMID:24194600
- Mapkapk2: (TS28, knock-in reporter)
- Mapkbp1: (TS28, knock-in reporter) PMID:24194600; (TS23, RNA in situ) PMID:16602821; 1 more
- Mapre1: (TS28, RT-PCR)
- Mapt: (TS26, western) PMID:25133820; (TS28, immunohistochemistry) PMID:19576965; 2 more
- Marchf1: (TS23, RNA in situ) PMID:21267068
- Marchf3: (TS28, knock-in reporter) PMID:24194600
- Marcksl1: (TS28, RNA in situ) PMID:16602821; (TS23, RNA in situ) PMID:16602821; 1 more
- Marf1: (TS27, RNA in situ) PMID:16033648
- Mars1: (TS22, RNA in situ) PMID:14681479
- Mars2: (TS28, knock-in reporter) PMID:24194600
- Marveld2: (TS28, knock-in reporter) PMID:24194600
- Mast2: (TS23, RNA in situ) PMID:16602821; (TS28, RNA in situ) PMID:15226823; 1 more
- Mast3: (TS28, knock-in reporter) PMID:24194600
- Mat2b (methionine adenosyltransferase 2 non-catalytic beta subunit methionine): (TS22, RNA in situ) PMID:14681479
- Matn4: (TS28, immunohistochemistry) PMID:11279097
- Mau2: (TS22, RNA in situ) PMID:14681479
- Maz: (TS22, RNA in situ) PMID:14681479
- Mbd1: (TS28, RNA in situ) PMID:16602821; (TS23, RNA in situ) PMID:16602821
- Mbd2: (TS28, RNA in situ) PMID:16602821; (TS23, RNA in situ) PMID:16602821
- Mbd3: (TS28, RNA in situ) PMID:16602821; (TS23, RNA in situ) PMID:16602821
- Mbd4: (TS28, RNA in situ) PMID:16602821; (TS23, RNA in situ) PMID:16602821
- Mbnl1: (TS28, RNA in situ) PMID:15226823
- Mbnl2: (TS28, RNA in situ) PMID:15226823
- Mboat7: (TS28, knock-in reporter) PMID:24194600; (TS22, RNA in situ) PMID:14681479
- Mbp: (TS28, immunohistochemistry) PMID:15813925; (TS28, immunohistochemistry) PMID:18490449; 1 more
- Mbtps2: (TS27, RT-PCR) PMID:19638226; (TS26, RT-PCR) PMID:19638226; 2 more
- Mc1r: (TS27, RNA in situ) PMID:29316344
- Mc3r (melanocortin 3 receptor): (TS28, RNA in situ) PMID:16602821; (TS23, RNA in situ) PMID:16602821
- Mccc1: (TS22, RNA in situ) PMID:14681479
- Mcfd2: (TS28, RNA in situ) PMID:16602821; (TS23, RNA in situ) PMID:16602821
- Mcl1: (TS28, RT-PCR)
- Mcm5: (TS22, RNA in situ) PMID:14681479
- Mcm7 (minichromosome maintenance complex component 7): (TS28, RT-PCR); (TS22, RNA in situ) PMID:14681479
- Mcm9 (minichromosome maintenance 9 homologous recombination repair factor): (TS28, RNA in situ) PMID:15226823
- Mcph1: (TS27, RNA in situ) PMID:21947081
- Mcrs1: (TS28, knock-in reporter) PMID:24194600
- Mdh1: (TS22, RNA in situ) PMID:14681479
- Mdh2: (TS22, RNA in situ) PMID:14681479
- Mdk: (TS28, RNA in situ) PMID:16602821; (TS23, RNA in situ) PMID:16602821; 1 more
- Mdm2: (TS28, RT-PCR)
- Mdp1: (TS28, knock-in reporter) PMID:24194600
- Me2: (TS22, RNA in situ) PMID:14681479
- Mea1 (male enhanced antigen 1): (TS28, RT-PCR)
- Meak7: (TS28, RNA in situ) PMID:26668325
- Mecp2: (TS27, immunohistochemistry) PMID:18701457; (TS23, RNA in situ) PMID:16602821; 12 more
- Med1: (TS26, RNA in situ) PMID:12270043; (TS25, RNA in situ) PMID:12270043; 4 more
- Med11: (TS28, knock-in reporter) PMID:24194600
- Med13: (TS27, RT-PCR) PMID:41663567
- Med14: (TS22, RNA in situ) PMID:14681479
- Med15: (TS28, RT-PCR) PMID:14614146
- Med24: (TS28, RNA in situ) PMID:15226823
- Med26: (TS23, RNA in situ) PMID:16602821; (TS28, RNA in situ) PMID:16602821
- Med28: (TS28, RNA in situ) PMID:15226823
- Medag: (TS28, RNA in situ) PMID:16602821; (TS23, RNA in situ) PMID:16602821
- Mef2a: (TS28, northern) PMID:9013788
- Mef2c (myocyte enhancer factor 2C): (TS25, RNA in situ) PMID:9188042; (TS22, RNA in situ) PMID:14681479; 4 more
- Mef2d: (TS28, RNA in situ) PMID:8614558; (TS28, northern) PMID:9013788
- Meg3: (TS27, RNA in situ) PMID:16356785; (TS24, RNA in situ) PMID:16356785; 1 more
- Megf8: (TS27, RNA in situ) PMID:24052814
- Meis1: (TS28, RNA in situ) PMID:16602821; (TS23, RNA in situ) PMID:16602821
- Meis2: (TS22, RNA in situ) PMID:14681479
- Meis3: (TS28, knock-in reporter) PMID:24194600
- Melk: (TS22, RNA in situ) PMID:14681479
- Memo1: (TS22, RNA in situ) PMID:14681479
- Men1: (TS28, RNA in situ) PMID:9824159
- Mepce: (TS28, knock-in reporter) PMID:24194600
- Mertk: (TS23, RNA in situ) PMID:16602821; (TS28, RNA in situ) PMID:15226823; 1 more
- Met: (TS23, RNA in situ) PMID:16602821; (TS28, RNA in situ) PMID:16602821
- Metrn: (TS28, immunohistochemistry) PMID:18059000
- Metrnl: (TS28, RNA in situ) PMID:16602821; (TS23, RNA in situ) PMID:16602821
- Mettl16: (TS28, knock-in reporter) PMID:24194600
- Mettl2 (methyltransferase 2, methylcytidine): (TS23, RNA in situ) PMID:16602821; (TS28, RNA in situ) PMID:16602821
- Mettl22 (methyltransferase 22, Kin17 lysine): (TS28, RNA in situ) PMID:16602821; (TS23, RNA in situ) PMID:16602821
- Mettl6: (TS22, RNA in situ) PMID:14681479
- Mex3a: (TS27, RNA in situ) PMID:16033648
- Mex3b: (TS28, knock-in reporter) PMID:24194600
- Mfap2: (TS28, RNA in situ) PMID:16602821; (TS23, RNA in situ) PMID:16602821
- Mfng: (TS22, RNA in situ) PMID:14681479
- Mfsd11 (major facilitator superfamily domain containing 11): (TS28, RT-PCR) PMID:27272503
- Mfsd8: (TS28, knock-in reporter) PMID:24194600
- Mgat2: (TS22, RNA in situ) PMID:14681479
- Mgat3: (TS28, RNA in situ) PMID:11986323
- Mgat4b (mannoside acetylglucosaminyltransferase 4, isoenzyme B): (TS22, RNA in situ) PMID:14681479
- Mgat5: (TS22, RNA in situ) PMID:14681479; (TS28, RNA in situ) PMID:22715095
- Mgst3: (TS22, RNA in situ) PMID:14681479
- Mid1: (TS27, RNA in situ) PMID:24194544; (TS28, RNA in situ) PMID:24194544
- Mif: (TS23, RNA in situ) PMID:16602821; (TS28, RNA in situ) PMID:16602821; 1 more
- Minar2: (TS28, RT-PCR) PMID:35727972
- Mir129-1: (TS28, RT-PCR) PMID:23390134
- Mir129-2 (microRNA 129-2): (TS28, RT-PCR) PMID:23390134
- Mir185: (TS26, RT-PCR) PMID:39703696; (TS27, RT-PCR) PMID:39703696; 1 more
- Mir221: (TS28, RT-PCR) PMID:23390134
- Mir3099: (TS28, RT-PCR) PMID:21466694; (TS25, RNA in situ) PMID:21466694
- Mir344b: (TS23, RNA in situ) PMID:27034842
- Mir448: (TS23, RNA in situ) PMID:21267068
- Mir449a: (TS23, RNA in situ) PMID:21267068
- Mir449c: (TS23, RNA in situ) PMID:21267068
- Mir7-1 (microRNA 7-1): (TS28, northern) PMID:29887379
- Mir7-2: (TS28, northern) PMID:29887379
- Mir708 (microRNA 708): (TS26, RNA in situ) PMID:30578296; (TS24, RNA in situ) PMID:30578296; 1 more
- Mir802: (TS23, RNA in situ) PMID:21267068
- Mir9-2hg: (TS22, RNA in situ) PMID:14681479
- Mirlet7d (microRNA let7d): (TS27, RNA in situ) PMID:31653921; (TS24, RNA in situ) PMID:31653921
- Mis18a: (TS22, RNA in situ) PMID:14681479
- Mitf: (TS28, RT-PCR); (TS23, RNA in situ) PMID:21267068
- Mki67: (TS28, RT-PCR) PMID:39703696; (TS27, immunohistochemistry) PMID:19544452; 4 more
- Mknk1: (TS22, RNA in situ) PMID:14681479
- Mlh1: (TS28, knock-in reporter) PMID:24194600
- Mllt1: (TS26, RNA in situ) PMID:19000783
- Mllt11 (myeloid/lymphoid or mixed-lineage leukemia; translocated to, 11): (TS28, RNA in situ) PMID:35379703
- Mllt3: (TS28, knock-in reporter) PMID:24194600; (TS27, RNA in situ) PMID:19000783
- Mlst8: (TS23, RNA in situ) PMID:16602821; (TS28, RNA in situ) PMID:16602821
- Mlx: (TS28, knock-in reporter) PMID:24194600
- Mm2pr: (TS23, RNA in situ) PMID:16602821; (TS28, RNA in situ) PMID:16602821
- Mmgt2: (TS28, knock-in reporter) PMID:24194600
- Mmp14 (matrix metallopeptidase 14 (membrane-inserted)): (TS28, RT-PCR) PMID:31600777
- Mmp15: (TS28, RT-PCR) PMID:31600777; (TS22, RNA in situ) PMID:14681479
- Mmp16 (matrix metallopeptidase 16): (TS28, knock-in reporter); (TS28, knock-in reporter) PMID:24194600
- Mmp17: (TS27, knock-in reporter) PMID:28926609; (TS28, knock-in reporter)
- Mmp2: (TS28, RT-PCR) PMID:31600777
- Mms19: (TS28, RNA in situ) PMID:15226823
- Mnat1: (TS28, RT-PCR)
- Mndal: (TS28, RNA in situ) PMID:16602821; (TS23, RNA in situ) PMID:16602821
- Mns1: (TS28, RT-PCR)
- Mob1a: (TS23, western) PMID:30069702; (TS27, western) PMID:30069702; 1 more
- Mob2: (TS28, knock-in reporter) PMID:24194600
- Mobp: (TS23, RNA in situ) PMID:16602821; (TS28, RNA in situ) PMID:16602821
- Mogs: (TS28, knock-in reporter) PMID:24194600
- Mov10: (TS28, immunohistochemistry) PMID:28662698; (TS27, immunohistochemistry) PMID:28662698
- Mpc1: (TS23, RNA in situ) PMID:16602821; (TS28, RNA in situ) PMID:16602821
- Mpdz: (TS28, RNA in situ) PMID:16602821; (TS23, RNA in situ) PMID:16602821
- Mpl (Mpl proto-oncogene, thrombopoietin receptor): (TS28, immunohistochemistry) PMID:20667107
- Mpp2: (TS28, knock-in reporter) PMID:24194600
- Mpp3: (TS28, knock-in reporter) PMID:24194600
- Mpzl2: (TS28, RT-PCR) PMID:29982980
- Mras: (TS24, western) PMID:16980617; (TS25, western) PMID:16980617; 3 more
- Mrgpre: (TS28, knock-in reporter) PMID:24194600
- Mrm3: (TS28, knock-in reporter) PMID:24194600
- Mrpl15: (TS28, RNA in situ) PMID:16602821; (TS23, RNA in situ) PMID:16602821
- Mrpl18: (TS28, knock-in reporter) PMID:24194600
- Mrpl22: (TS28, knock-in reporter) PMID:24194600
- Mrpl40: (TS28, RT-PCR) PMID:14614146
- Mrpl44: (TS27, RNA in situ) PMID:16033648
- Mrpl49: (TS28, RNA in situ) PMID:16602821; (TS23, RNA in situ) PMID:16602821
- Mrpl51: (TS28, knock-in reporter) PMID:24194600
- Mrpl58: (TS28, knock-in reporter) PMID:24194600; (TS28, RNA in situ) PMID:16602821; 1 more
- Mrps16 (mitochondrial ribosomal protein S16): (TS28, RNA in situ) PMID:16602821; (TS23, RNA in situ) PMID:16602821
- Mrps18c: (TS28, knock-in reporter) PMID:24194600
- Mrps22: (TS28, RNA in situ) PMID:16602821; (TS23, RNA in situ) PMID:16602821
- Mrps25: (TS28, knock-in reporter) PMID:24194600
- Mrtfa: (TS27, RT-PCR) PMID:16945101; (TS26, RNA in situ) PMID:16945101; 3 more
- Ms4a1 (membrane-spanning 4-domains, subfamily A, member 1): (TS28, RNA in situ) PMID:16602821; (TS23, RNA in situ) PMID:16602821
- Ms4a3: (TS28, immunohistochemistry) PMID:15704002
- Msh6: (TS27, RNA in situ) PMID:8812455
- Msi1: (TS28, northern) PMID:8660864; (TS27, RNA in situ) PMID:16033648
- Msi2: (TS23, RNA in situ) PMID:16602821; (TS28, immunohistochemistry) PMID:11588182; 2 more
- Msmo1: (TS28, RNA in situ) PMID:16602821; (TS23, RNA in situ) PMID:16602821; 1 more
- Msn: (TS28, RNA in situ) PMID:23229862
- Msra: (TS22, RNA in situ) PMID:14681479
- Msto1: (TS22, RNA in situ) PMID:14681479
- Msx1: (TS28, RNA in situ) PMID:16602821; (TS23, RNA in situ) PMID:16602821
- mt-Atp6: (TS22, RNA in situ) PMID:14681479
- mt-Co3: (TS22, RNA in situ) PMID:14681479
- mt-Nd3 (NADH dehydrogenase 3, mitochondrial): (TS28, RT-PCR)
- mt-Nd5: (TS28, RNA in situ) PMID:16602821; (TS23, RNA in situ) PMID:16602821
- Mtap: (TS22, RNA in situ) PMID:14681479
- Mtch2 (mitochondrial carrier 2): (TS28, knock-in reporter) PMID:24194600
- Mtcl3: (TS28, RNA in situ) PMID:15226823; (TS22, RNA in situ) PMID:14681479
- Mtcp1: (TS28, RT-PCR)
- Mtf1 (metal response element binding transcription factor 1): (TS28, knock-in reporter) PMID:24194600
- Mtf2: (TS22, RNA in situ) PMID:14681479
- Mthfd1: (TS22, RNA in situ) PMID:14681479; (TS28, knock-in reporter) PMID:24194600
- Mthfd1l: (TS22, RNA in situ) PMID:14681479
- Mthfd2: (TS22, RNA in situ) PMID:14681479
- Mthfd2l: (TS28, RNA in situ) PMID:15226823
- Mthfr: (TS23, RNA in situ) PMID:16602821; (TS28, RNA in situ) PMID:16602821; 1 more
- Mthfs: (TS22, RNA in situ) PMID:14681479
- Mthfsl: (TS22, RNA in situ) PMID:14681479
- Mtmr1: (TS28, knock-in reporter); (TS22, RNA in situ) PMID:14681479
- Mtmr2 (myotubularin related protein 2): (TS28, knock-in reporter)
- Mtmr3: (TS28, knock-in reporter) PMID:24194600
- Mtmr6: (TS22, RNA in situ) PMID:14681479
- Mtmr7: (TS22, RNA in situ) PMID:14681479; (TS28, RNA in situ) PMID:16602821; 1 more
- Mtor (mechanistic target of rapamycin kinase): (TS23, RNA in situ) PMID:16602821; (TS28, RNA in situ) PMID:16602821
- Mtpn: (TS22, RNA in situ) PMID:14681479
- Mtr: (TS22, RNA in situ) PMID:14681479
- Mupc: (TS22, RNA in situ) PMID:14681479
- Mvk: (TS22, RNA in situ) PMID:14681479
- Mxd1: (TS22, RNA in situ) PMID:14681479
- Myb: (TS28, RNA in situ) PMID:16602821; (TS23, RNA in situ) PMID:16602821; 1 more
- Mybbp1a: (TS22, RNA in situ) PMID:14681479
- Mybl2: (TS28, RNA in situ) PMID:16061694
- Myc (Myc proto-oncogene, bHLH transcription factor): (TS23, RNA in situ) PMID:16602821; (TS28, RNA in situ) PMID:16602821
- Mycbp2: (TS28, RNA in situ) PMID:12036515; (TS27, RNA in situ) PMID:12036515
- Mycn: (TS28, RNA in situ) PMID:16602821; (TS23, RNA in situ) PMID:16602821
- Myef2: (TS27, RNA in situ) PMID:16033648
- Myg1: (TS28, RT-PCR) PMID:19014353
- Myh11: (TS28, RT-PCR)
- Myl4: (TS28, RT-PCR)
- Myl6: (TS28, RT-PCR)
- Mylip: (TS28, knock-in reporter) PMID:24194600; (TS22, RNA in situ) PMID:14681479
- Mylk: (TS23, RNA in situ) PMID:16602821; (TS28, RNA in situ) PMID:16602821
- Myo10: (TS23, RNA in situ) PMID:16602821; (TS28, RNA in situ) PMID:16602821
- Myo1b: (TS23, RNA in situ) PMID:16602821; (TS28, RNA in situ) PMID:16602821
- Myo3b: (TS28, knock-in reporter) PMID:24194600
- Myo5a: (TS28, RNA in situ) PMID:16602821; (TS23, RNA in situ) PMID:16602821
- Myo7a: (TS28, RNA in situ) PMID:16602821; (TS23, RNA in situ) PMID:16602821
- Myorg: (TS28, knock-in reporter) PMID:24194600
- Myt1: (TS23, RNA in situ) PMID:24214099; (TS26, RNA in situ) PMID:24214099; 1 more
- Myt1l: (TS23, RNA in situ) PMID:16602821; (TS28, RNA in situ) PMID:16602821; 1 more
- Naa20 (N(alpha)-acetyltransferase 20, NatB catalytic subunit): (TS28, western) PMID:22101279; (TS22, immunohistochemistry) PMID:22101279
- Naa25: (TS28, western) PMID:22101279; (TS22, immunohistochemistry) PMID:22101279
- Naa50: (TS22, RNA in situ) PMID:14681479
- Nae1: (TS28, RNA in situ) PMID:16602821; (TS23, RNA in situ) PMID:16602821
- Nagk: (TS22, RNA in situ) PMID:14681479; (TS28, knock-in reporter) PMID:24194600
- Naip5: (TS28, RNA in situ) PMID:16602821; (TS23, RNA in situ) PMID:16602821
- Nalcn: (TS28, RNA in situ) PMID:17448995
- Nalf1: (TS28, RNA in situ) PMID:15226823
- Nampt: (TS22, RNA in situ) PMID:14681479
- Nanos1: (TS28, knock-in reporter) PMID:12834871; (TS28, RNA in situ) PMID:16602821; 1 more
- Napa (N-ethylmaleimide sensitive fusion protein attachment protein alpha): (TS23, RNA in situ) PMID:16602821; (TS28, RNA in situ) PMID:8013662; 1 more
- Napb (N-ethylmaleimide sensitive fusion protein attachment protein beta): (TS28, RNA in situ) PMID:15226823; (TS28, RNA in situ) PMID:8013662
- Nars1: (TS22, RNA in situ) PMID:14681479
- Nat1: (TS28, knock-in reporter) PMID:24194600
- Nat8f5: (TS28, knock-in reporter) PMID:24194600
- Nav1: (TS28, RNA in situ) PMID:15797708; (TS26, RNA in situ) PMID:15797708
- Nav2: (TS25, RNA in situ) PMID:32081718; (TS28, RNA in situ) PMID:32081718; 1 more
- Nav3 (neuron navigator 3): (TS28, RNA in situ) PMID:15226823
- Naxe: (TS23, RNA in situ) PMID:16602821; (TS28, RNA in situ) PMID:16602821; 1 more
- Nbn: (TS28, RNA in situ) PMID:10915761
- Nbr1: (TS28, knock-in reporter) PMID:24194600; (TS28, RNA in situ) PMID:16602821; 1 more
- Ncald: (TS28, knock-in reporter) PMID:24194600
- Ncam1: (TS23, RNA in situ) PMID:16602821; (TS28, RNA in situ) PMID:16602821
- Ncam2: (TS22, RNA in situ) PMID:14681479
- Ncbp3: (TS28, knock-in reporter) PMID:24194600
- Ncf1: (TS22, RNA in situ) PMID:14681479
- Nck2: (TS28, RNA in situ) PMID:16602821; (TS23, RNA in situ) PMID:16602821
- Nckap1: (TS28, RNA in situ) PMID:16602821; (TS23, RNA in situ) PMID:16602821
- Nckap5l (NCK-associated protein 5-like): (TS23, RNA in situ) PMID:16602821; (TS28, RNA in situ) PMID:16602821
- Nckipsd: (TS23, RNA in situ) PMID:16602821; (TS28, RNA in situ) PMID:16602821
- Ncoa1: (TS28, RNA in situ) PMID:15226823
- Ncoa2: (TS28, RNA in situ) PMID:16602821; (TS23, RNA in situ) PMID:16602821
- Ncoa3: (TS27, RNA in situ) PMID:16033648
- Ncoa6: (TS28, RNA in situ) PMID:16602821; (TS28, RNA in situ) PMID:10681503; 2 more
- Ncoa7 (nuclear receptor coactivator 7): (TS28, RNA in situ) PMID:26668325
- Ncor1: (TS23, RNA in situ) PMID:16602821; (TS22, RNA in situ) PMID:14681479; 1 more
- Ncor2: (TS28, RNA in situ) PMID:15226823
- Ncs1: (TS28, western) PMID:9030700
- Ndel1: (TS22, RNA in situ) PMID:14681479; (TS28, RNA in situ) PMID:11231056
- Ndfip1: (TS28, western) PMID:23897647
- Ndfip2: (TS28, RNA in situ) PMID:16602821; (TS23, RNA in situ) PMID:16602821
- Ndn: (TS28, northern) PMID:1394972; (TS23, immunohistochemistry) PMID:10965153; 4 more
- Ndrg1: (TS28, RNA in situ) PMID:15226823
- Ndrg2: (TS22, RNA in situ) PMID:14681479
- Ndrg4: (TS28, RNA in situ) PMID:16602821; (TS28, knock-in reporter) PMID:24194600; 1 more
- Ndst1: (TS28, RT-PCR) PMID:15944372; (TS27, RT-PCR) PMID:15944372; 1 more
- Ndst2: (TS27, RT-PCR) PMID:15944372; (TS28, RT-PCR) PMID:15944372; 1 more
- Ndst3: (TS23, RNA in situ) PMID:16602821; (TS27, RT-PCR) PMID:15944372; 3 more
- Ndst4: (TS27, RT-PCR) PMID:15944372; (TS24, RT-PCR) PMID:15944372; 1 more
- Ndufa1: (TS22, RNA in situ) PMID:14681479
- Ndufa10: (TS22, RNA in situ) PMID:14681479
- Ndufa12: (TS22, RNA in situ) PMID:14681479
- Ndufa13: (TS23, RNA in situ) PMID:16602821; (TS22, RNA in situ) PMID:14681479; 1 more
- Ndufa6 (NADH:ubiquinone oxidoreductase subunit A6): (TS22, RNA in situ) PMID:14681479
- Ndufab1: (TS22, RNA in situ) PMID:14681479
- Ndufb10: (TS22, RNA in situ) PMID:14681479
- Ndufb11: (TS28, RNA in situ) PMID:16602821; (TS23, RNA in situ) PMID:16602821
- Ndufb3: (TS22, RNA in situ) PMID:14681479
- Ndufc2: (TS22, RNA in situ) PMID:14681479
- Ndufs1: (TS22, RNA in situ) PMID:14681479
- Ndufs2: (TS22, RNA in situ) PMID:14681479
- Ndufs3: (TS22, RNA in situ) PMID:14681479
- Ndufv1: (TS28, knock-in reporter) PMID:24194600
- Necab1: (TS22, RNA in situ) PMID:34321999
- Nectin3: (TS23, RNA in situ) PMID:16602821; (TS28, RNA in situ) PMID:16602821
- Nedd4l: (TS23, RNA in situ) PMID:16602821; (TS28, RNA in situ) PMID:16602821; 1 more
- Nedd8: (TS28, RNA in situ) PMID:16602821; (TS28, RNA in situ) PMID:15183309; 1 more
- Nefh: (TS28, RT-PCR); (TS28, immunohistochemistry) PMID:20394048; 1 more
- Nefl: (TS27, RNA in situ) PMID:7720210; (TS28, RT-PCR); 1 more
- Nefm: (TS25, immunohistochemistry) PMID:12950086; (TS28, RNA in situ) PMID:7720210; 5 more
- Negr1: (TS22, RNA in situ) PMID:14681479
- Neil3: (TS28, RT-PCR) PMID:19426544; (TS26, RT-PCR) PMID:19426544
- Nek10: (TS28, knock-in reporter) PMID:24194600
- Nek6: (TS22, RNA in situ) PMID:14681479
- Nek7: (TS22, RNA in situ) PMID:14681479; (TS28, knock-in reporter) PMID:24194600
- Nenf: (TS28, RNA in situ) PMID:15605373
- Neo1: (TS25, RNA in situ) PMID:9441666; (TS22, immunohistochemistry) PMID:17604699; 7 more
- Nes: (TS22, immunohistochemistry) PMID:17604699; (TS22, immunohistochemistry) PMID:23852417; 17 more
- Neto1: (TS28, RNA in situ) PMID:15464227; (TS26, RNA in situ) PMID:15464227; 1 more
- Neto2: (TS23, RNA in situ) PMID:15464227; (TS23, RNA in situ) PMID:16602821; 3 more
- Neu4: (TS28, RNA in situ) PMID:19506080
- Neurl1b: (TS28, RT-PCR) PMID:19723503; (TS28, RNA in situ) PMID:19723503
- Neurl2: (TS28, knock-in reporter) PMID:24194600
- Neurod1: (TS22, immunohistochemistry) PMID:23483698; (TS23, immunohistochemistry) PMID:21862448; 8 more
- Neurod2: (TS22, RNA in situ) PMID:8607837
- Neurod4 (neurogenic differentiation 4): (TS28, RNA in situ) PMID:16602821; (TS22, RNA in situ) PMID:17953485; 2 more
- Neurod6: (TS24, knock-in reporter) PMID:17146780; (TS22, RNA in situ) PMID:17953485; 2 more
- Neurog1: (TS22, RNA in situ) PMID:17953485; (TS22, RNA in situ) PMID:14681479
- Neurog2: (TS28, RNA in situ) PMID:16602821; (TS23, RNA in situ) PMID:16602821; 2 more
- Neurog3: (TS22, RNA in situ) PMID:14681479; (TS27, RT-PCR) PMID:20235092; 4 more
- Nexmif: (TS27, RNA in situ) PMID:19524067; (TS25, RNA in situ) PMID:22531377; 1 more
- Nf1: (TS28, immunohistochemistry) PMID:19892785; (TS28, RT-PCR); 1 more
- Nf2: (TS22, RNA in situ) PMID:14681479
- Nfatc2: (TS23, RNA in situ) PMID:21267068
- Nfatc4: (TS23, RNA in situ) PMID:21267068
- Nfe2l2: (TS22, RNA in situ) PMID:14681479
- Nfia: (TS22, RNA in situ) PMID:14681479; (TS27, immunohistochemistry) PMID:22886731; 4 more
- Nfib: (TS25, knock-in reporter) PMID:19020026; (TS25, immunohistochemistry) PMID:18335562; 6 more
- Nfic: (TS28, RNA in situ) PMID:15226823
- Nfil3 (nuclear factor, interleukin 3, regulated): (TS23, RNA in situ) PMID:16602821; (TS28, knock-in reporter) PMID:19995955; 1 more
- Nfix: (TS27, RNA in situ) PMID:15618518; (TS28, RNA in situ) PMID:9056636; 1 more
- Nfkb1: (TS22, RNA in situ) PMID:14681479
- Nfrkb: (TS22, RNA in situ) PMID:14681479
- Nfs1: (TS23, RNA in situ) PMID:16602821; (TS28, RNA in situ) PMID:16602821; 1 more
- Nfu1: (TS28, RNA in situ) PMID:12915448
- Ngb (neuroglobin): (TS28, western) PMID:27542528; (TS28, RT-PCR) PMID:27542528
- Ngef: (TS28, RNA in situ) PMID:12799088
- Ngf: (TS28, RT-PCR)
- Ngfr (nerve growth factor receptor (TNFR superfamily, member 16)): (TS23, RNA in situ) PMID:16602821; (TS26, immunohistochemistry) PMID:23806960; 2 more
- Nherf1: (TS23, RNA in situ) PMID:21267068
- Nhlrc2: (TS23, RNA in situ) PMID:16602821; (TS28, RNA in situ) PMID:16602821
- Nhs: (TS28, knock-in reporter) PMID:14564667
- Nid1: (TS28, RT-PCR)
- Nid2: (TS28, knock-in reporter) PMID:24194600
- Nim1k: (TS28, RNA in situ) PMID:15226823
- Nipa1: (TS28, RNA in situ) PMID:20029941; (TS26, RNA in situ) PMID:20029941
- Nipal3: (TS28, northern) PMID:19738379
- Nisch: (TS23, RNA in situ) PMID:16602821; (TS28, RNA in situ) PMID:16602821; 1 more
- Nkain1: (TS28, RNA in situ) PMID:15226823
- Nkain3: (TS28, RNA in situ) PMID:16602821; (TS23, RNA in situ) PMID:16602821
- Nkain4: (TS23, RNA in situ) PMID:16602821; (TS28, RNA in situ) PMID:16602821; 1 more
- Nkd1: (TS23, RNA in situ) PMID:16602821; (TS23, RNA in situ) PMID:21267068; 2 more
- Nkd2: (TS28, RNA in situ) PMID:16602821; (TS23, RNA in situ) PMID:16602821
- Nkx2-1: (TS28, RNA in situ) PMID:16602821; (TS23, RNA in situ) PMID:16602821
- Nkx2-4: (TS22, RNA in situ) PMID:14681479
- Nkx2-5: (TS22, RNA in situ) PMID:14681479
- Nkx3-1: (TS28, RNA in situ) PMID:10415359
- Nkx3-2 (NK3 homeobox 2): (TS28, RNA in situ) PMID:16602821; (TS22, RNA in situ) PMID:14681479; 1 more
- Nlgn1: (TS28, western) PMID:26776509; (TS28, immunohistochemistry) PMID:19926856
- Nlgn2: (TS28, western) PMID:26776509; (TS28, western) PMID:28864826
- Nlgn3: (TS23, RNA in situ) PMID:16602821; (TS28, RNA in situ) PMID:16602821
- Nlrp3: (TS28, RNA in situ) PMID:16602821; (TS23, RNA in situ) PMID:16602821
- Nmb: (TS28, knock-in reporter) PMID:24194600
- Nme1: (TS22, immunohistochemistry) PMID:17033939; (TS22, RNA in situ) PMID:17033939; 2 more
- Nme2: (TS22, RNA in situ) PMID:14681479
- Nme6: (TS28, knock-in reporter) PMID:24194600; (TS22, RNA in situ) PMID:14681479
- Nme7: (TS22, RNA in situ) PMID:14681479
- Nmnat2: (TS22, RNA in situ) PMID:14681479
- Nnat: (TS28, RNA in situ) PMID:16602821; (TS23, RNA in situ) PMID:16602821; 1 more
- Noct: (TS28, RNA in situ) PMID:16602821; (TS23, RNA in situ) PMID:16602821
- Nol4l: (TS28, knock-in reporter) PMID:24194600
- Nol8: (TS27, RNA in situ) PMID:16033648
- Nomo1: (TS28, RNA in situ) PMID:16602821; (TS23, RNA in situ) PMID:16602821
- Nono: (TS27, RNA in situ) PMID:16033648
- Nop10: (TS28, knock-in reporter) PMID:24194600
- Nos1: (TS28, RNA in situ) PMID:16602821; (TS22, RNA in situ) PMID:14681479; 2 more
- Nos1ap: (TS28, knock-in reporter) PMID:24194600
- Nos2 (nitric oxide synthase 2, inducible): (TS28, RT-PCR)
- Nos3: (TS28, RT-PCR); (TS22, RNA in situ) PMID:14681479
- Notch1: (TS28, knock-in reporter) PMID:24194600; (TS28, RT-PCR); 1 more
- Notch2: (TS28, RNA in situ) PMID:16602821; (TS23, RNA in situ) PMID:16602821; 1 more
- Notch3: (TS28, RNA in situ) PMID:16602821; (TS23, RNA in situ) PMID:16602821; 2 more
- Notch4: (TS28, RNA in situ) PMID:16602821; (TS23, RNA in situ) PMID:16602821; 1 more
- Nova1: (TS27, RNA in situ) PMID:16033648; (TS28, RNA in situ) PMID:16602821; 2 more
- Nova2: (TS23, RNA in situ) PMID:16602821; (TS28, RNA in situ) PMID:16602821; 1 more
- Npas1: (TS24, immunohistochemistry) PMID:15635607
- Npc1: (TS23, RNA in situ) PMID:10936208; (TS28, RNA in situ) PMID:10936208
- Npepps: (TS22, RNA in situ) PMID:14681479
- Npm1 (nucleophosmin 1): (TS23, western) PMID:30553452; (TS28, RT-PCR) PMID:30553452; 5 more
- Npr2: (TS22, RNA in situ) PMID:14681479
- Npr3: (TS23, RNA in situ) PMID:16602821; (TS28, RNA in situ) PMID:16602821
- Nptx1: (TS28, RNA in situ) PMID:16602821; (TS23, RNA in situ) PMID:21267068; 1 more
- Npy: (TS28, RT-PCR) PMID:12834871; (TS28, RNA in situ) PMID:15226823; 1 more
- Npy2r: (TS23, RNA in situ) PMID:16602821; (TS28, RNA in situ) PMID:16602821
- Npy5r: (TS23, RNA in situ) PMID:16602821; (TS28, RNA in situ) PMID:16602821
- Nr1d1: (TS28, RNA in situ) PMID:28262759; (TS28, knock-in reporter) PMID:24194600
- Nr1d2: (TS22, RNA in situ) PMID:14681479
- Nr2c2: (TS28, RT-PCR); (TS28, knock-in reporter) PMID:24194600
- Nr2e1: (TS22, RNA in situ) PMID:14681479; (TS22, RNA in situ) PMID:17953485
- Nr2f1: (TS28, knock-in reporter) PMID:24194600; (TS28, RT-PCR) PMID:31600777
- Nr2f2: (TS28, RNA in situ) PMID:16602821; (TS23, RNA in situ) PMID:16602821; 1 more
- Nr2f6: (TS22, RNA in situ) PMID:14681479; (TS28, RNA in situ) PMID:15226823; 2 more
- Nr3c1: (TS23, RNA in situ) PMID:16602821; (TS28, RNA in situ) PMID:16602821

Structure: hippocampus
Identifier: EMAPA:32845
Parent terms: part of telencephalon; part of hippocampal formation
Child terms with annotated genes: hippocampus marginal layer (8); hippocampus ventricular layer (30); hippocampus region (623); fimbria hippocampus (45); hippocampus layer (362); hippocampus alveus (4)
